Organism: Mus musculus
Source: Mouse Genome Informatics, Mammalian Phenotype annotations of single-gene genotypes

Genes whose perturbation gives this phenotype (1):
- Kl (klotho): Kl<kl>/Kl<kl> PMID:9363890

Phenotype: vulva atrophy
acquired diminution of the size of the external feminine genital organs, collectively known as the vulva, associated with wasting as from death and reabsorption of cells, diminished cellular proliferation, decreased cellular volume, pressure, ischemia, malnutrition, reduced function or malfunction, or hormonal changes
Identifier: MP:0009212
Synonyms: atrophic cunnus; atrophic external female genital organs; atrophic external female genitalia; atrophic external female genitals; atrophic organa genitalia feminina externa; atrophic vulva
Parent terms: is a small vulva
